Jervell-Lange Nielsen syndrome
Rattus norvegicus, Rat Genome Database disease ontology annotations

A form of long QT syndrome that is associated with congenital deafness. It is characterized by abnormal cardioelectrophysiology involving the VOLTAGE-GATED POTASSIUM CHANNEL. It results from mutation of KCNQ1 gene (Subtype 1 or JLN1) or the KCNE1 gene (Subtype 2 or JLN2).

Identifier: DOID:2842
Synonyms: cardio-auditory-syncope syndrome; Cardioauditory Syndrome of Jervell and Lange Nielsen; Deafness, Congenital, and Functional Heart Disease; Jervell and Lange Nielsen Syndrome; Jervell and Lange-Nielson syndrome; Prolonged QT Interval in EKG and Sudden Death
Parent terms: is a long QT syndrome
Child terms with annotated genes: Jervell And Lange-Nielsen Syndrome 2 (1); Jervell And Lange-Nielsen Syndrome 1 (2)
Evidence codes: ISO sequence orthology; ISS sequence or structural similarity

Genes annotated directly (2):
- Kcne1 (potassium voltage-gated channel subfamily E regulatory subunit 1): ISO from ClinVar PMID:10400998; ISO PMID:16987820; ISO from CTD PMID:9354783; 2 more
- Kcnq1 (potassium voltage-gated channel subfamily Q member 1): ISO from CTD; ISO from ClinVar PMID:10090529; ISO PMID:12051962; 2 more
